Disease: congenital disorder of glycosylation Iq
Species: Saccharomyces cerevisiae S288C
Database: Alliance of Genome Resources disease annotations
Description: A congenital disorder of glycosylation I that is characterized by a highly variable phenotype typically presenting with severe visual impairment, variable ocular anomalies (such as optic nerve hypoplasia/atrophy, iris and optic nerve coloboma, congenital cataract, glaucoma), intellectual disability, cerebellar abnormalities, nystagmus, hypotonia, ataxia, and/or ichthyosiform skin lesions and has material basis in homozygous or compound heterozygous mutation in the SRD5A3 gene on chromosome 4q12.
Identifier: DOID:0080568
Synonyms: CDG1Q; CDG Iq; CDGIq; COLOBOMA, OCULAR, WITH ICHTHYOSIS, BRAIN MALFORMATIONS, AND ENDOCRINE ABNORMALITIES; congenital disorder of glycosylation 1q; Congenital Disorder of Glycosylation Type 1Q
Parent terms: is a congenital disorder of glycosylation type I; is a autosomal recessive disease
Evidence codes: IEA electronic annotation

Associated genes (1):
- DFG10 (putative polyprenol reductase): implicated via orthology, IEA based on SRD5A3 (Hsa)
